Organism: Danio rerio
Source: Gene Ontology annotations
Aspect: molecular function
Evidence codes: IBA biological aspect of ancestor; ISS sequence or structural similarity

Genes annotated directly (3):
- slc25a17 (solute carrier family 25 member 17): enables, IBA
- slc25a17l (solute carrier family 25 member 17-like): enables, IBA
- slc25a42 (solute carrier family 25 member 42): enables, ISS

Further genes annotated to more specific terms (3):
si:dkey-251i10.1, slc25a23b, slc25a24

GO term: ADP transmembrane transporter activity
Enables the transfer of ADP, adenosine diphosphate, from one side of a membrane to the other.
Identifier: GO:0015217
Parent terms: is a adenine nucleotide transmembrane transporter activity; is a purine ribonucleotide transmembrane transporter activity
Child terms with annotated genes: ATP:ADP antiporter activity (3); ADP:phosphate antiporter activity (2)
